N,N'-Bis-(4-ethyl-phenyl)-guanidine
Homo sapiens, Probes & Drugs

Targets (9):
- GRIN1 (glutamate ionotropic receptor NMDA type subunit 1): biochemical pActivity 4.99
- GRIN2A (glutamate ionotropic receptor NMDA type subunit 2A): biochemical pActivity 4.99
- GRIN2B (glutamate ionotropic receptor NMDA type subunit 2B): biochemical pActivity 4.99
- GRIN2C (glutamate ionotropic receptor NMDA type subunit 2C): biochemical pActivity 4.99
- GRIN2D (glutamate ionotropic receptor NMDA type subunit 2D): biochemical pActivity 4.99
- GRIN3A (glutamate ionotropic receptor NMDA type subunit 3A): biochemical pActivity 4.99
- GRIN3B (glutamate ionotropic receptor NMDA type subunit 3B): biochemical pActivity 4.99
- SCN2A (sodium voltage-gated channel alpha subunit 2): biochemical pActivity 5.86
- SIGMAR1 (sigma receptor chaperone 1): biochemical pActivity 6.61
